Organism: Rattus norvegicus
Source: miEAA, miRBase Seed family mature

microRNAs (1):
- rno-miR-3473

microRNA set: CUAGGGC
